Organism: Homo sapiens
Source: miEAA, miRPathDB Reactome mature

microRNAs (1):
hsa-miR-140-5p

microRNA set: Synthesis secretion and inactivation of Glucagon-like Peptide-1 (GLP-1)
